Organism: Homo sapiens
Source: Harmonizome
curated annotations of genes with biological processes

myeloid dendritic cell chemotaxis: CCL19, CCR7
  The movement of a myeloid dendritic cell in response to an external stimulus. (Gene Ontology, GO_0002408)
negative regulation of mitochondrial DNA replication: LIG3
  Any process that decreases the rate, frequency or extent of the process in which new strands of DNA are synthesized in the mitochondrion. (Gene Ontology, GO_0090298)
positive regulation of bleb assembly: ANLN, P2RX7
fibronectin fibril organization: LOXL3, TNFAIP6
late endosomal microautophagy: HSPA8, VPS4A
negative regulation of apoptotic cell clearance: CD300LF, HMGB1
  Any process that stops, prevents or reduces the frequency, rate or extent of apoptotic cell clearance. (Gene Ontology, GO_2000426)
positive regulation of endodermal cell differentiation: MACROH2A1
sno(s)RNA catabolic process: EXOSC10, NUDT16, NUDT16L1, ZCCHC7
  The chemical reactions and pathways resulting in the breakdown of snoRNA, small nucleolar RNA, any of a class of small RNAs that are associated with the eukaryotic nucleus as components of small nucleolar ribonucleoproteins. (Gene Ontology, GO_0016077)
heme transmembrane transport: ABCB6, ABCC5
natural killer cell chemotaxis: PIK3CD, PIK3CG, XCL1
  The directed movement of a natural killer cell guided by a specific chemical concentration gradient. Movement may be towards a higher concentration (positive chemotaxis) or towards a lower concentration (negative chemotaxis). (Gene Ontology, GO_0035747)
cellular response to magnesium ion: ANK3, FBP1, KCNA1, RYR3, SLC41A1, SLFN14
  Any process that results in a change in state or activity of a cell (in terms of movement, secretion, enzyme production, gene expression, etc.) as a result of a magnesium ion stimulus. (Gene Ontology, GO_0071286)
regulation of glial cell migration: ATP1B2, CRKL, CX3CR1, GPR183, P2RY12
glycerol ether catabolic process: PLA2G10, PLA2G7
protein trans-autophosphorylation: ERN1
  The phosphorylation by a protein of a residue on an identical protein. For example, phosphorylation by the other kinase within a homodimer. (Gene Ontology, GO_0036290)
thermoception: TRPV1
  The series of events required for an organism to receive a temperature stimulus, convert it to a molecular signal, and recognize and characterize the signal. Thermoception in larger animals is mainly done in the skin; mammals have at least two types of sensor, for detecting heat (temperatures above body temperature) and cold (temperatures below body temperature). (Gene Ontology, GO_0050955)
negative regulation of histone deacetylation: FOXP3
  Any process that stops, prevents, or reduces the frequency, rate or extent of the removal of acetyl groups from histones. (Gene Ontology, GO_0031064)
protein localization to M-band: ANK2, OBSCN
  Any process in which a protein is transported to, and/or maintained in, the M band. The M band is the midline of aligned thick filaments in a sarcomere. (Gene Ontology, GO_0036309)
positive regulation of pyroptosis: CASP3, GBP1, GBP2, GBP3, GBP5
regulation of cell-substrate junction organization: LAMTOR2
negative regulation of growth rate: TMPRSS4
mitochondrial NAD transmembrane transport: SLC25A51, SLC25A52
regulation of calcium-dependent cell-cell adhesion: FXYD5
  Any process that modulates the frequency, rate or extent of the attachment of one cell to another cell via adhesion molecules that require the presence of calcium for the interaction. (Gene Ontology, GO_0046586)
regulation of mitotic recombination: ERCC2, MRE11, RAD50, ZSCAN4
  Any process that modulates the frequency, rate or extent of DNA recombination during mitosis. (Gene Ontology, GO_0000019)
presynaptic active zone organization: BSN, CAST, ERC1, ERC2, PCLO, RAB3A
regulation of progesterone biosynthetic process: ADM, DGKQ, EGR1
nucleolus organization: ACTR6, DDX11, RPS19, USP36
  A process that is carried out at the cellular level which results in the assembly, arrangement of constituent parts, or disassembly of the nucleolus. (Gene Ontology, GO_0007000)
galactose catabolic process via UDP-galactose: GALE, GALM, GALT
regulation of acyl-CoA biosynthetic process: PDK1, PDK2, PDK3, PDK4
  Any process that modulates the frequency, rate or extent of the chemical reactions and pathways resulting in the formation of acyl-CoA. (Gene Ontology, GO_0050812)
negative regulation of shelterin complex assembly: ZNF827
positive regulation of integrin biosynthetic process: AKR1B1, NOX1, TGFB2
  Any process that activates or increases the frequency, rate or extent of the chemical reactions and pathways resulting in the formation of integrins. (Gene Ontology, GO_0045726)

Collection: GO Biological Process Annotations 2023
